contractures, pterygia, and spondylocarpotarsal fusion syndrome 1A
Homo sapiens, Rat Genome Database disease ontology annotations

A contractures, pterygia, and spondylocarpotarsal fusion syndrome that is characterized by contractures of proximal and distal joints, pterygia involving the neck, axillae, elbows, and/or knees, as well as variable vertebral, carpal, and tarsal fusions and short stature and that has material_basis_in heterozygous mutation in the MYH3 gene on chromosome 17p13.

Identifier: DOID:0081321
Synonyms: autosomal dominant multiple pterygium syndrome; contractures, pterygia, and variable skeletal fusions syndrome 1A; CPSFS1A; CPSKF1A
Parent terms: is a autosomal dominant disease; is a contractures, pterygia, and spondylocarpotarsal fusion syndrome
Evidence codes: EXP inferred from experiment; IAGP association of genotype and phenotype

Genes annotated directly (1):
- MYH3 (myosin heavy chain 3): EXP from CTD; IAGP from OMIM; IAGP from ClinVar PMID:16642020; 5 more
